# ZNF85 (zinc finger protein 85)

Organism: Homo sapiens
Source: ChEA3 tissue library, brain
Content: genes co-expressed with the factor in samples of this tissue

Co-expressed genes (300):
AEBP2, TBL1XR1, ANKRD10, ETNK1, CSNK1A1, DNA2, SRSF6, ZNF286A, RP11-15P13.1, MRPS6P2, LDHAL6CP, TRIM59, DCLRE1C, TMEM33, TLK1, PPP1CB, MMS22L, RO60, SDCBP, OMD, NUSAP1, ASPM, SGO2, AASS, PON2,
SOX4, IGDCC4, SRP9, RFTN2, TECRL, PAN3, DTL, CDK1, BRCA2, TMEM41B, R3HCC1L, HNRNPH1, FOXN2, SNRPGP10, RP11-11A5.1, RP11-215I16.1, ZNF146, ARID2, CAPZA1, TOR1AIP2, OR52B1P, LCLAT1, C9orf72, NHSL1, C6orf62,
CRB1, CCNC, SLX4IP, PAFAH1B2, EIF4E, GLYATL1, FAM76A, ZNF559, TMEM248P1, RP11-203I2.2, NUP155, MAPK1IP1L, DNAJB7, MAP3K1, CBR4, SRSF3, ZNF518B, SLC30A7, MARCKS, ANP32E, EFCAB3, ZNF644, ZNF93, PLEKHH2, TMEM209,
SRSF10, ARF6, ZNF812P, RPS4XP5, LSM12, TRA2A, KLRG1, THOC2, NUP107, C18orf54, DCUN1D4, MCOLN3, PRPF39, BAG4, RP11-749H20.3, IQCF3, RDH16, BARD1, XRRA1, HTN1, ABCA1, SRGAP2C, SET, STRN3, SLC35F1,
AC090154.1, CHP1, TMX1, OCLN, RIMKLB, MCTP2, SALL3, PTBP2, CNOT9, THUMPD1, SLC22A25, AMD1P4, TIGD1, CKS2, KIF20B, CBX5, CTB-2L9.1, RP3-391O22.1, ASB4, WTAP, WEE1, MIER1, NDC80, TASL, ZNF284,
SKIDA1, SAR1A, DELEC1, RP11-638L3.4, RP1-76C18.1, NPAP1, ZGRF1, FGD4, AP002962.1, ZNF124, STXBP4, EYA3, ARHGAP15, ZNF660, HAT1, ZCCHC10, FANCD2, RANBP17, MTPAP, DYNAP, TCF12, SERPINA10, HELLS, FNIP1, EYS,
HTRA4, MORF4L1, GPR22, ERGIC2, RP11-157L3.11, RP11-153M7.3, SRGAP2B, TASOR, RP11-234B24.6, CTC-359D24.3, CSTF1, NBPF14, CASP2, LYL1, G2E3, MTF2, MDM4, CTCFL, CCDC18, MELK, POTEC, UBA6, MRPL42, MSS51, CHD7,
PTEN, KPNA2, LINC02898, DCUN1D1, RRM1, CXADR, NUTF2P4, OLA1P3, PDCD4, SLFN12L, FBXO48, SOX11, NECTIN4, PIAS1, TAS2R12P, DCP2, BEST3, ADH4, FERRY3, CHD9, ATAD2, BROX, TRAPPC3L, DBF4, RP11-85L21.5,
THOC1, FAM111A, GEN1, ESCO2, ECT2, IGFL2, REST, NCAPG, UFSP2, ACSM2A, IDH1, RP4-635E18.9, VNN3P, TCF23, ZNF829, SMC4, KIR3DX1, CDC7, ARL17B, AL365202.1, SULT1C5P, CENPK, AKR1B15, POGLUT1, EPPIN,
REDIC1, C3orf70, TAF1B, PARP15, EIF2S3, CLEC4M, POLQ, CCNB1, LDHB, FCRL3, RAD54B, CEP152, LY9, GPATCH2, RNF217, EIF1AY, CENPE, PKD1L2, RPL17P35, ITGB8, ZNF675, CYP4F11, WNK3, CIP2A, GADL1,
NBPF10, TFPI, LRRC74B, C1orf56, TIA1, RP11-500M8.7, HELB, SGCE, ADNP, THRAP3, KIF23, PGM3, RP5-837O21.2, SLC30A2, PFN2, IKZF3, PATE4, ADAM3A, CFAP69, RP11-386I23.1, TMPO, VSIG10, EYA4, RP11-460G11.2, PRIM1,
SNRPE, RP11-484L7.2, DDX3Y, RP11-572P18.1, CKAP2L, REEP3, ANKRD20A19P, CTD-2301A4.3, GNAI3, LECT2, SULT2A1, ZFP42, PON3, FANCL, CACUL1, SLC5A1, PDE6A, PSMA4, TMEM263, BNIP2, DDX5, ITK, SKIL, IGFL4, STMN1
